Organism: Caenorhabditis elegans
Source: WormEnrichr library Coexpression Predicted GO Biological Process 2018
Set type: genes predicted for the term from their co-expression with genes already linked to it

Genes (113):
- amt-4 (Ammonium transporter)
- pah-1 (Phenylalanine-4-hydroxylase)
- art-1 (putative very-long-chain enoyl-CoA reductase art-1)
- pcp-2 (Peptidase S28)
- fum-1 (putative fumarate hydratase, mitochondrial)
- fecl-1 (FErroChelatase-Like)
- slc-9B.2 (Cation/H+ exchanger transmembrane domain-containing protein)
- haf-9 (ABC-type antigen peptide transporter)
- haf-6 (ABC transporter ATP-binding protein;Mitochondrial potassium channel ATP-binding subunit)
- sptl-1 (Serine palmitoyltransferase 1)
- ppgn-1 (AAA+ ATPase domain-containing protein)
- vha-20 (Renin receptor-like C-terminal transmembrane spanning segment domain-containing protein)
- Y32F6A.4 (Amino acid transporter transmembrane domain-containing protein)
- dhod-1 (Dihydroorotate dehydrogenase (quinone), mitochondrial)
- gcp-2.1 (Glutamate carboxypeptidase 2 homolog)
- dpyd-1 (Dihydropyrimidine dehydrogenase)
- cln-3.1 (Battenin)
- ger-1 (GDP-L-fucose synthase)
- cyp-33E2 (CYtochrome P450 family)
- bus-1 (Acyltransferase)
- nhx-3 (putative Na(+)/H(+) antiporter nhx-3)
- cth-2 (Putative cystathionine gamma-lyase 2)
- odr-4 (Odorant response abnormal protein 4)
- coq-8 (Atypical kinase coq-8, mitochondrial)
- qdpr-1 (Dihydropteridine reductase)
- bas-1 (Aromatic-L-amino-acid decarboxylase)
- pcp-3 (Peptidase S28)
- ctsa-3.1 (Serine carboxypeptidase ctsa-3.1)
- ctsa-2 (Carboxypeptidase)
- bckd-1B (2-oxoisovalerate dehydrogenase subunit beta, mitochondrial)
- gale-1 (UDP-glucose 4-epimerase)
- aat-4 (Amino acid transporter)
- dpy-8 (Nematode cuticle collagen N-terminal domain-containing protein)
- ctsa-4.1 (Serine carboxypeptidase ctsa-4.1)
- K02G10.5 (Solute carrier organic anion transporter family member)
- R07B7.9 (Lipase_GDSL domain-containing protein)
- F56F10.1 (Putative serine protease F56F10.1)
- got-1.2 (Aspartate aminotransferase, cytoplasmic)
- haf-4 (ABC-type antigen peptide transporter)
- F30F8.9 (Letm1 RBD domain-containing protein)
- R102.4 (Aromatic amino acid beta-eliminating lyase/threonine aldolase domain-containing protein;Beta_elim_lyase domain-containing protein)
- T25B9.9 (6-phosphogluconate dehydrogenase, decarboxylating)
- slc-36.2 (Amino acid transporter transmembrane domain-containing protein)
- mans-2 (Mannosyl-oligosaccharide 1,2-alpha-mannosidase mans-2)
- C27A7.5 (ANK_REP_REGION domain-containing protein;asparaginase)
- acox-1.4 (Acyl-coenzyme A oxidase acox-1.4)
- hpd-1 (4-hydroxyphenylpyruvate dioxygenase)
- Y7A5A.1 (Delta(24)-sterol reductase)
- nhx-2 (Na(+)/H(+) exchanger protein 2)
- nuo-4 (Deoxynucleoside kinase domain-containing protein;NADH dehydrogenase)
- tin-44 (putative mitochondrial import inner membrane translocase subunit tin-44)
- tag-123 (Transmembrane 9 superfamily member)
- got-2.2 (Aspartate aminotransferase)
- ech-5 (Enoyl-CoA hydratase, mitochondrial)
- copd-1 (putative coatomer subunit delta)
- aman-3 (Alpha-mannosidase)
- nas-37 (Zinc metalloproteinase nas-37)
- slc-17.5 (Major facilitator superfamily (MFS) profile domain-containing protein)
- dhcr-24 (Delta(24)-sterol reductase;Delta(24)-sterol reductase homolog dhcr-24)
- cbl-1 (cystathionine gamma-lyase;plant cystathionine gamma-synthase)
- C55A6.7 (DeHydrogenases, Short chain)
- prdh-1 (Proline dehydrogenase 1, mitochondrial)
- tmem-135 (Transmembrane protein 135 homolog)
- sqt-1 (Cuticle collagen sqt-1)
- fce-1 (CAAX prenyl protease 1 homolog)
- acox-1.2 (Acyl-coenzyme A oxidase acox-1.2)
- rad-8 (Reticulon-4-interacting protein 1, mitochondrial)
- etfa-1 (putative electron transfer flavoprotein subunit alpha, mitochondrial)
- F09E5.3 (Putative deoxyribose-phosphate aldolase)
- kmo-1 (Kynurenine 3-monooxygenase)
- gsnl-1 (Gelsolin-like protein 1)
- col-128 (Col_cuticle_N domain-containing protein)
- elo-6 (Long chain fatty acid elongase 6)
- C26C6.9 (GOLD domain-containing protein)
- acaa-2 (3-ketoacyl-CoA thiolase, mitochondrial)
- sqt-2 (Nematode cuticle collagen N-terminal domain-containing protein)
- psme-3 (Proteasome activator PA28 C-terminal domain-containing protein;Proteasome activator complex subunit 3)
- tdo-2 (Tryptophan 2,3-dioxygenase)
- mrp-3 (ABC transmembrane type-1 domain-containing protein)
- oatr-1 (putative ornithine aminotransferase, mitochondrial)
- pfut-1 (GDP-fucose protein O-fucosyltransferase 1)
- srf-3 (UDP-galactose/UDP-N-acetylglucosamine transporter srf-3)
- R07E3.1 (Papain family cysteine protease;Pept_C1 domain-containing protein)
- K12H4.7 (Putative serine protease K12H4.7)
- C05C8.7 (mannose-6-phosphate isomerase)
- crn-7 (Cell-death-related nuclease 7)
- C14H10.3 (Pyridoxal-dependent decarboxylase domain-containing protein 1)
- mrps-15 (Small ribosomal subunit protein uS15m)
- cox-15 (EOG090X04TT)
- mrpl-24 (Large ribosomal subunit protein uL24m)
- spl-1 (Sphingosine-1-phosphate lyase)
- W02B12.1 (Lipase_GDSL domain-containing protein)
- pgp-3 (Multidrug resistance protein pgp-3)
- mig-23 (Nucleoside-diphosphatase mig-23)
- gst-10 (Glutathione S-transferase P 10;glutathione transferase)
- apy-1 (Apyrase apy-1)
- C45E5.1 (Glycerol-3-phosphate phosphatase)
- cogc-6 (Conserved oligomeric Golgi complex subunit 6)
- gst-1 (Glutathione S-transferase P)
- haao-1 (3-hydroxyanthranilate 3,4-dioxygenase)
- gas-1 (putative NADH dehydrogenase)
- rhr-1 (Ammonium transporter AmtB-like domain-containing protein)
- nekl-3 (Serine/threonine-protein kinase nekl-3)
- mthf-1 (putative methylenetetrahydrofolate reductase (NADPH))
- nduf-9 (NADH dehydrogenase)
- eff-1 (Protein kinase domain-containing protein)
- daf-9 (3-ketosteroid oxygenase;Cytochrome P450)
- pcp-4 (Prolyl Carboxy Peptidase like)
- let-754 (Adenylate kinase)
- W09D10.5 (N-acetylgalactosaminide beta-1,3-galactosyltransferase)
- mppa-1 (Mitochondrial-processing peptidase subunit alpha)
- C26B9.5 (Serine protease K12H4.7)
- ile-1 (L-type lectin-like domain-containing protein)

Set: peptide metabolic process (GO:0006518)
